Organism: Homo sapiens
Source: ChEA3 tissue library, liver
Content: genes co-expressed with the factor in samples of this tissue

Co-expressed genes (300):
HOXA10, ADAMTS18, UNCX, LBX1, RAX, APLN, MMRN1, HOXA9, LAMA4, AKAP12, CRIM1, HOXD8, HSPD1P16, BHLHE23, R3HDM2P1, TXNDC5, NEUROG2, PNMA2, PLOD2, HOXD3, ACVRL1, SNAPC1, LOX, RPS20P31, OLIG2,
EGFL7, VWF, CH17-296N19.1, CCDC140, MMRN2, TINAGL1, CEP55, SLC32A1, HOXD11, EPAS1, IRX4, DCHS1, GLCE, GATA2, PAX3, PCDH10, HOXA5, EPB41L3, HOXA6, CAV1, FEZF1, EN2, SERPINE1, ELAPOR2, CRYBG3,
MYOF, RP11-298A10.2, GALNT1, PTX3, EDN1, ADGRG6, RP11-460B17.1, CNTNAP3, EFEMP1, DNAH11, SPOCK1, SLC6A6, MYCT1, CYP26C1, TUBB6, SPACDR, PFKP, BMP6, ECSCR, LRP8, NPTX1, PROCR, PLXNA2, ODAD2, PECAM1,
RP11-331F4.4, CDH5, NUDCD1, NKX3-2, EPHA8, HOXA7, SP9, CAVIN1, SWAP70, MCAM, KSR2, FLT1, MYO5A, DNAH8, GBX2, TRIO, KBTBD11-OT1, ULBP1, KLHL4, TNPO1, NRIP3, POFUT4, NKX6-1, EHD4, TMEM158,
ABCA3, ZNF355P, SLC7A11, TRPC4, SASH1, MECOM, FLNA, KCNAB1, CEP170, EEF1A1, BMAL2, VEGFC, OR2BH1P, TRIP13, PTPN14, HOXD10, INSM1, KIF20A, RGS5, AFAP1, HTR1B, DMRTA2, RBM17P3, FRMPD4, RP11-460N11.2,
SMURF2, HMX3, SMS, FLNB, BMX, WSCD1, TIE1, MICB, CCNY, KCNJ12, TBX1, SPDL1, ZDHHC13, SLFN11, ECE1, ARHGEF10, RPEP1, LATS2, CD59, CALCRL, EMCN, SPATS2, RELL1, NXN, RP11-382A20.3,
IGKV1OR-2, FKBP14, AC092664.1, VWFP1, PRC1, THBS1, RAB8B, CTNNAL1, MYO10, COL13A1, RP11-57K17.1, RP1-99E18.2, OSBPL10, ARHGAP31, ANLN, MYO1E, LSM11, BACE2, ARSJ, SNX25, MYH9, IQGAP1, HOXC11, HHIP, CNTNAP3B,
AC243687.1, PKN3, RAI14, CD9, ESYT2, METRNL, RECQL, PPM1F, ARHGAP24, HOXD13, FGD5, POGLUT3, FOXC1, NCR3LG1, LUZP1, MGARP, RIC1, LIMA1, MN1, SNRK, FHL2, CCT5, KIF23, BEGAIN, HOXB4,
HOXC9, DIAPH3, FAM43A, ARHGEF28, ITGA5, NYAP1, KIF5B, PLXNA4, HOXA13, PHF19, BCAR1, GALNT15, FOXL2, EBF2, PFKM, PAM, FTSJ1, OR7E2P, LOXL2, ABL1, AKT3, HSPG2, GPR161, DDHD2, PMCH,
WFDC13, SEPTIN10, INTS13, RP11-1H8.4, TEX36, STRIP2, HOXC13, ICE1, ABL2, RASSF8, TPM4, IPO7, DESI2, PLEKHG4, MTHFD1L, HOXC10, BCOR, PRR11, IGF2BP3, TEK, FOXN1, SET, KIAA1549L, CCN5, RNF182,
PREX2, WDFY1, BTBD10, BCR, KIAA1549, WNT10B, CCT8, LHX4, SLFN12, CDCP1, SH3GL2, SOX7, IMPDH1, NLGN1, STX6, RACGAP1, ESM1, TMPOP1, IGKV1OR-3, RP11-101E3.5, ZWILCH, IFNE, LRFN4, HSPA12B, RP11-561N12.8,
CDYL2, ALKBH5, FOLR1, NUP205, ARAP3, SINHCAF, CSE1L, CTC-295J13.3, NCS1, SLC4A7, NCAPG2, LRCH2, RP11-216N14.10, CCDC190, LRRC8C, SPMAP2, KIF26A, SAMD8, MB21D2, ACOT9, MEGF6, PTDSS1, EPRS1, HOXD9, SHCBP1

Transcription factor: HOXA11 (homeobox A11)
